Organism: Mus musculus
Source: miEAA, GO Annotations indirect mature

microRNAs (150):
- mmu-miR-124-3p
- mmu-miR-324-3p
- mmu-miR-18b-5p
- mmu-miR-136-5p
- mmu-miR-106b-5p
- mmu-miR-466e-5p
- mmu-miR-3074-2-3p
- mmu-miR-3102-5p
- mmu-miR-7b-5p
- mmu-miR-203-3p
- mmu-miR-466d-3p
- mmu-miR-466k
- mmu-miR-698-3p
- mmu-miR-1954
- mmu-miR-3059-5p
- mmu-miR-301b-3p
- mmu-miR-24-2-5p
- mmu-miR-30c-5p
- mmu-miR-200c-3p
- mmu-miR-149-5p
- mmu-miR-3965
- mmu-miR-343
- mmu-miR-3473c
- mmu-miR-466a-5p
- mmu-miR-204-5p
- mmu-miR-544-3p
- mmu-miR-706
- mmu-miR-339-5p
- mmu-miR-146b-5p
- mmu-miR-135a-5p
- mmu-miR-2183
- mmu-miR-329-3p
- mmu-miR-1894-5p
- mmu-miR-5101
- mmu-miR-1a-3p
- mmu-miR-297a-5p
- mmu-miR-497b
- mmu-miR-30e-5p
- mmu-miR-362-3p
- mmu-miR-431-5p
- mmu-miR-3061-3p
- mmu-miR-362-5p
- mmu-miR-434-3p
- mmu-miR-223-3p
- mmu-miR-5135
- mmu-miR-669c-3p
- mmu-miR-130b-3p
- mmu-miR-542-3p
- mmu-miR-466e-3p
- mmu-miR-155-5p
- mmu-miR-122-5p
- mmu-miR-466q
- mmu-miR-1264-3p
- mmu-miR-466i-5p
- mmu-miR-3072-3p
- mmu-miR-29b-2-5p
- mmu-miR-17-5p
- mmu-miR-466d-5p
- mmu-miR-181b-5p
- mmu-miR-26a-5p
- mmu-miR-298-5p
- mmu-miR-129-5p
- mmu-miR-18a-5p
- mmu-miR-503-5p
- mmu-miR-9-5p
- mmu-miR-323-5p
- mmu-miR-466p-5p
- mmu-miR-467f
- mmu-miR-1897-5p
- mmu-miR-1905
- mmu-miR-138-5p
- mmu-miR-3075-5p
- mmu-miR-1199-5p
- mmu-miR-16-5p
- mmu-miR-335-3p
- mmu-miR-297b-5p
- mmu-miR-342-3p
- mmu-miR-1264-5p
- mmu-miR-200a-3p
- mmu-miR-338-3p
- mmu-miR-34b-5p
- mmu-miR-24-3p
- mmu-miR-133b-3p
- mmu-miR-455-3p
- mmu-miR-709
- mmu-miR-125b-5p
- mmu-miR-211-5p
- mmu-miR-31-5p
- mmu-miR-1927
- mmu-miR-1953
- mmu-miR-877-3p
- mmu-miR-19b-3p
- mmu-miR-511-3p
- mmu-miR-3082-5p
- mmu-miR-15a-5p
- mmu-miR-199a-5p
- mmu-miR-140-5p
- mmu-miR-378b
- mmu-miR-3082-3p
- mmu-miR-297b-3p
- mmu-miR-804
- mmu-miR-758-3p
- mmu-miR-669e-5p
- mmu-miR-20a-5p
- mmu-miR-466l-5p
- mmu-miR-34c-5p
- mmu-miR-21a-5p
- mmu-miR-30a-5p
- mmu-miR-199a-3p
- mmu-miR-1195
- mmu-miR-29b-3p
- mmu-miR-466a-3p
- mmu-miR-141-3p
- mmu-miR-1187
- mmu-miR-3085-5p
- mmu-miR-377-3p
- mmu-miR-10a-5p
- mmu-miR-23b-5p
- mmu-miR-133a-3p
- mmu-miR-145a-5p
- mmu-miR-27a-3p
- mmu-miR-3089-5p
- mmu-miR-495-3p
- mmu-miR-687
- mmu-miR-466n-3p
- mmu-miR-2136
- mmu-miR-2861
- mmu-miR-3065-5p
- mmu-miR-140-3p
- mmu-miR-10b-5p
- mmu-miR-466f-3p
- mmu-miR-669m-3p
- mmu-miR-190a-5p
- mmu-miR-541-5p
- mmu-miR-467g
- mmu-miR-23b-3p
- mmu-miR-665-3p
- mmu-miR-501-5p
- mmu-miR-669f-3p
- mmu-miR-23a-3p
- mmu-miR-340-5p
- mmu-miR-345-5p
- mmu-miR-1198-5p
- mmu-miR-181a-5p
- mmu-miR-3100-3p
- mmu-miR-1192
- mmu-miR-297c-5p
- mmu-miR-546
- mmu-miR-27b-3p
- mmu-miR-200b-3p

microRNA set: SMAD protein signal transduction (GO:0060395)
